Scapulohumeral Muscular Dystrophy
Rattus norvegicus, Rat Genome Database disease ontology annotations

Identifier: DOID:9006386
Parent terms: is a facioscapulohumeral muscular dystrophy
Evidence codes: ISO sequence orthology

Genes annotated directly (2):
- Smchd1 (structural maintenance of chromosomes flexible hinge domain containing 1): ISO from ClinVar PMID:25741868
- Xk (X-linked Kx blood group antigen, Kell and VPS13A binding protein): ISO from ClinVar PMID:25741868
